RNA polymerase core enzyme binding
Escherichia coli K-12, Gene Ontology annotations

Binding to an RNA polymerase core enzyme, containing a specific subunit composition defined as the core enzyme.

Identifier: GO:0043175
Parent terms: is a RNA polymerase binding
Child terms with annotated genes: bacterial-type RNA polymerase core enzyme binding (8)
Aspect: molecular function
Evidence codes: IBA biological aspect of ancestor; IDA direct assay

Genes annotated directly (1):
- mfd (transcription-repair coupling factor): enables, IDA PMID:25961799; IBA

Further genes annotated to more specific terms (8):
fecI nusA rapA rfaH rpoH rpoS rpoZ rsd
